# actin-based cell projection

Organism: Sus scrofa
Source: Gene Ontology annotations
Aspect: cellular component
Evidence codes: IBA biological aspect of ancestor; IEA electronic annotation

A cell projection supported by an assembly of actin filaments, and which lacks microtubules.

Genes annotated directly (3):
- CLRN1 (clarin 1): located in, IEA
- ESPN (espin): located in, IEA
- RIPOR2 (RHO family interacting cell polarization regulator 2): located in, IEA

Genes annotated directly: is active in, IBA (4):
ABI1, ABI2, LOC100621521, LOC110255205

Further genes annotated to more specific terms (161):
A0A5G2QV38, ABITRAM, ACTA1, ADAM8, ADGRA2, ADGRV1, AFAP1L1, AMN1, AMOTL2, ANKS4B, ANTXR1, AP2A1, AQP5, ARAP1, ARF6, ARHGEF2, ASAP1, ATP6V1A, ATP6V1B2, AVIL, BAIAP2, BIN2, CALML4, CBLIF, CD24,
CD2AP, CD302, CD44, CDC42, CDHR2, CDHR5, CEACAM16, CIB1, CIB2, CLCA1, CLIC4, CRB1, CTNNB1, CTTN, DBNL, DCXR, DNALI1, DNM2, DNM3, DOCK5, DPEP1, DYNC1H1, DYNC2I2, ENAH, ENPP7,
EPHB1, EPS8, EPS8L2, ERMN, ESPNL, EZR, FARP1, FCHSD2, FERMT3, FLII, FMR1, FOXA1, FSCN1, FSCN2, FZD3, FZD9, GAP43, GPM6A, GRXCR2, HNRNPK, HOMER2, HYAL2, IFT20, IGF2BP1, INPPL1,
IQGAP2, ITGA3, ITGAV, ITGB1, ITGB3, JAM3, KIF9, KITLG, LHFPL5, LOC100515559, LOC100521743, LPXN, LRRK2, MORN4, MSN, MTM1, MYO10, MYO1A, MYO1B, MYO1C, MYO1D, MYO1E, MYO1F, MYO1G, MYO1H,
MYO3B, MYO5A, MYO6, MYO7A, MYO7B, NF2, NGDN, OSBPL3, PAFAH1B1, PALLD, PALM, PCDH15, PDGFRA, PDPN, PHLDB2, PJVK, PKHD1L1, PLEC, PLS1, PODXL, PPP1R9B, PROM1, PROM2, PTPN12, PTPRH,
PTPRQ, RAPGEF3, RDX, SAMD14, SCIMP, SCIN, SH3GL1, SH3PXD2A, SH3PXD2B, SHTN1, SLC27A4, SLC6A6, SLC7A8, SRC, STARD10, STRC, STX4, SVIL, SYNE2, TEK, TENM2, TGFB1, TMC1, TMC2, TSPEAR,
TUBB3, TWF2, UBE2K, USH1C, USH2A, VASP, VCAM1, VCL, VIL1, WHRN, WWOX

Identifier: GO:0098858
Parent terms: is a plasma membrane bounded cell projection; part of actin cytoskeleton
Child terms with annotated genes: podosome (31); microvillus (63); filopodium (64); stereocilium (35)
